# PMC3075579__F4

Organism: Homo sapiens
Source: Harmonizome dataset PFOCR Pathway Figure Associations 2023
Set type: pathway

The PI3K pathway in TLR-signaling (Pathway Figure Optical Character Recognition, )

Genes (7):
- IRF3 (interferon regulatory factor 3)
- MAL (mal, T cell differentiation protein (MAL blood group))
- MYD88 (MYD88 innate immune signal transduction adaptor)
- PDK1 (pyruvate dehydrogenase kinase 1)
- PTEN (phosphatase and tensin homolog)
- RHEB (Ras homolog, mTORC1 binding)
- TRAF6 (TNF receptor associated factor 6)

Study: PMC3075579
Link: https://pfocr.wikipathways.org/figures/PMC3075579__F4.html
